# NAPA

Organism: Homo sapiens
Source: miEAA, NPInter mature

microRNAs (6):
- hsa-miR-760
- hsa-miR-4319
- hsa-miR-125a-3p
- hsa-miR-362-5p
- hsa-miR-125b-5p
- hsa-miR-320b
